# retina coloboma

Organism: Mus musculus
Source: Mouse Genome Informatics, Mammalian Phenotype annotations of single-gene genotypes

congenital defect of the retina in which some part of the structure is absent

Genes whose perturbation gives this phenotype (5):
- Smoc1 (SPARC related modular calcium binding 1): Smoc1<tm1a(EUCOMM)Wtsi>/Smoc1<tm1a(EUCOMM)Wtsi> PMID:21750680
- Kdm2b (lysine (K)-specific demethylase 2B): Kdm2b<tm1Nobu>/Kdm2b<tm1Nobu> PMID:21220025
- Lrp6 (low density lipoprotein receptor-related protein 6): Lrp6<tm1.2Cjz>/Lrp6<tm1.2Cjz> PMID:19653321; Lrp6<tm1.2Cjz>/Lrp6<Gt(Ex187)Byg> PMID:19653321
- Arb2a (ARB2 cotranscriptional regulator A): Arb2a<Tg(Tyr)TpNpin>/Arb2a<Tg(Tyr)TpNpin> PMID:29311329
- Rybp (RING1 and YY1 binding protein): Rybp<tm1Nisa>/Rybp<+> PMID:17470285

Identifier: MP:0010715
Synonyms: coloboma of the retina; retinal coloboma
Parent terms: is a abnormal retina morphology; is a coloboma
